MEF2A (myocyte enhancer factor 2A) (part 1 of 2)
Homo sapiens, GTRD 20.06

Method: at least one ChIP-seq meta-cluster of the factor in the promoter, -1000 to +100 bp from the transcription start site

Bound genes (4384):
AAGAB, AAMDC, AARS2, ABCA10, ABCA4, ABCA5, ABCA6, ABCD2, ABCD4, ABHD17C, ABHD3, ABHD4, ABI2, ABLIM1, AC002091.1, AC002310.4, AC002480.1, AC003092.1, AC003991.1, AC004053.1, AC004917.1, AC005332.4, AC005355.1, AC005479.2, AC005486.1,
AC005523.1, AC005537.1, AC005696.1, AC005757.1, AC005920.1, AC005972.1, AC005972.3, AC006483.2, AC006581.1, AC007556.1, AC007610.2, AC007881.2, AC008063.2, AC008280.3, AC008507.2, AC008572.1, AC008676.1, AC008735.2, AC008805.2, AC009126.1, AC009127.1, AC009133.4, AC009486.1, AC009522.1, AC009812.1,
AC009961.1, AC010175.1, AC010273.2, AC010327.5, AC010445.1, AC010761.2, AC010761.5, AC010761.6, AC010883.1, AC011374.1, AC011445.2, AC011450.1, AC011455.1, AC011466.3, AC011747.2, AC011815.1, AC011816.2, AC011891.2, AC012150.2, AC012213.4, AC012307.1, AC012313.9, AC013394.1, AC013437.1, AC013546.1,
AC013553.3, AC013726.1, AC015795.1, AC016526.4, AC016745.2, AC016831.1, AC017015.2, AC017083.1, AC018442.2, AC018450.1, AC021016.3, AC021188.1, AC022509.4, AC022784.3, AC022784.6, AC023389.1, AC024475.1, AC025031.4, AC025048.1, AC025287.3, AC026787.1, AC027031.2, AC036214.2, AC040904.1, AC053503.5,
AC062015.1, AC063962.1, AC064801.1, AC067817.1, AC067930.1, AC068724.1, AC068831.6, AC069079.1, AC069209.1, AC072062.1, AC073314.1, AC073896.4, AC073964.1, AC074029.3, AC074032.1, AC074286.1, AC078850.2, AC079171.1, AC079305.1, AC079684.1, AC083843.2, AC084018.2, AC084291.1, AC084864.1, AC087239.1,
AC087280.2, AC090340.1, AC090844.2, AC091271.1, AC091820.2, AC091962.1, AC091965.4, AC092069.1, AC092120.1, AC092336.1, AC092354.1, AC092807.3, AC092944.1, AC093010.2, AC093010.3, AC093249.2, AC093503.1, AC096920.1, AC099524.1, AC099541.1, AC099681.2, AC100778.1, AC100791.2, AC100793.2, AC100835.1,
AC100839.2, AC103591.3, AC103740.2, AC104123.1, AC104534.1, AC104758.5, AC104794.2, AC105105.1, AC106052.1, AC106789.1, AC107074.1, AC108058.1, AC108136.1, AC108463.2, AC108693.2, AC109347.2, AC110769.1, AC110769.2, AC111170.2, AC112219.2, AC113418.1, AC114803.1, AC114956.1, AC116036.2, AC118553.1,
AC122688.2, AC123595.2, AC124067.2, AC125494.1, AC127002.2, AC131254.2, AC132872.1, AC133065.1, AC133539.1, AC133550.3, AC133961.1, AC134349.1, AC135050.5, AC135371.1, AC135782.3, AC139530.1, AC142472.1, AC145207.1, AC145285.3, AC233992.3, AC242426.2, AC242426.3, AC243585.2, AC243960.1, AC245014.1,
AC245014.3, AC245052.1, AC254633.1, ACADM, ACBD4, ACBD5, ACKR3, ACOT13, ACOT7, ACOX3, ACSF3, ACSL1, ACTA2-AS1, ACTB, ACTG1, ACTR10, ACTR3, ADA2, ADAM17, ADAM22, ADAM28, ADAMTS12, ADAMTS17, ADAMTS6, ADAMTS7P4,
ADAP1, ADAP2, ADAR, ADARB2, ADAT2, ADAT3, ADD1, ADD3, ADGRB3, ADGRD1, ADGRE3, ADGRG1, ADHFE1, ADNP, ADPGK, ADPRHL1, ADPRS, ADRA1B, ADRA1D, ADRM1, ADTRP, AF127936.1, AF213884.3, AF230666.1, AFF3,
AFG2B, AGA, AGBL5, AGBL5-AS1, AGFG1, AGO2, AGPAT2, AGPAT4, AGTPBP1, AHDC1, AHI1, AHRR, AICDA, AIDA, AJ009632.2, AJUBA, AKAP1, AKAP1-DT, AKAP11, AKAP13, AKAP2, AKAP5, AKAP6, AKAP7, AKIRIN1,
AKIRIN2, AKNA, AKR1B1, AKR1B15, AL021408.1, AL031665.2, AL031848.2, AL078612.1, AL121759.2, AL121829.2, AL121845.4, AL121944.1, AL121985.1, AL133445.2, AL133551.1, AL135818.1, AL137071.1, AL137802.2, AL138762.1, AL139099.1, AL139288.1, AL157414.1, AL157786.1, AL158071.4, AL158207.2,
AL158801.3, AL158817.1, AL160004.1, AL160291.1, AL353708.3, AL355076.2, AL355300.1, AL355472.2, AL355490.2, AL357033.3, AL357140.2, AL357314.1, AL358933.1, AL359710.1, AL360012.1, AL365295.1, AL390066.1, AL392046.1, AL450468.2, AL451137.2, AL590822.1, AL592430.1, AL627171.1, AL645608.1, AL669970.2,
AL732314.6, ALCAM, ALDH1A2, ALDH7A1, ALDOA, ALG1, ALG10, ALG10B, ALG14, ALG8, ALKBH2, ALKBH3, ALKBH4, ALOX5AP, ALOXE3, ALPL, ALYREF, AMBRA1, AMD1, AMDHD2, AMN1, AMN1-AS1, AMOTL2, AMPD1, AMPD3,
AMZ2, ANAPC11, ANAPC13, ANAPC16, ANGPTL6, ANK1, ANKMY1, ANKMY2, ANKRD11, ANKRD11-AS2, ANKRD13A, ANKRD13D, ANKRD17, ANKRD17-DT, ANKRD24, ANKRD28, ANKRD31, ANKRD34A, ANKRD36B, ANKRD40, ANKRD55-AS1, ANKRD6, ANP32E, ANTXR2, ANXA11,
ANXA2R, ANXA6, AOPEP, AP000640.1, AP000769.2, AP001099.1, AP001180.2, AP001189.5, AP001412.1, AP001625.2, AP002856.3, AP003472.2, AP004609.3, AP005131.2, AP1B1, AP2A2, AP2B1, AP2M1, AP3M2, AP3S2, AP4B1, AP4M1, AP5M1, APBB1IP, APELA,
APH1A, APH1B, API5, APOBEC3C, APOBEC3D, APOBR, AQP1, AQP7, AQR, ARAP1, ARAP2, ARAP2-AS1, ARFGEF1, ARFGEF1-DT, ARFIP1, ARFRP1, ARG2, ARGLU1, ARHGAP10, ARHGAP15, ARHGAP24, ARHGAP25, ARHGAP26, ARHGAP31, ARHGAP31-AS1,
ARHGAP42, ARHGAP42-AS1, ARHGAP45, ARHGDIB, ARHGEF1, ARHGEF12, ARHGEF2, ARHGEF3, ARHGEF37, ARHGEF7, ARHGEF9, ARID1A, ARID1B, ARID2, ARID3B, ARID5A, ARIH2, ARK2N, ARL14EP, ARL15, ARL2BPP10, ARL5B, ARL6IP4, ARL6IP5, ARL8B,
ARMCX5, ARMCX5-GPRASP2, ARMH1, ARMH3, ARPC3, ARPC5L, ARPP19, ARRDC2, ARRDC3, ARRDC3-AS1, ARSB, ARSJ, ART1, ART5, ARVCF, ASAP1, ASB1, ASB16, ASB2, ASB8, ASF1A, ASPH, ASXL1, ATAD2B, ATAD3A,
ATF3, ATF6, ATF6-DT, ATF7-NPFF, ATF7IP, ATG10, ATG101, ATG16L1, ATL1, ATL2, ATM, ATMIN, ATN1, ATP11C, ATP13A4, ATP1A1, ATP2C1, ATP5MC3, ATP6V0A2, ATP6V0CP3, ATP6V0D1, ATP6V0D1-DT, ATP8B1-AS1, ATPAF1, ATR,
ATRX, ATXN10, ATXN2L, AURKAIP1, AVPI1, AXIN2, AXL, B2M, B3GALT4, B3GALT9, B3GAT3, B4GALT6, B4GALT7, BABAM1, BABAM2, BACH2, BAG3, BAIAP2, BANF1, BANK1, BARD1, BATF, BAZ1A-AS1, BAZ1B, BBS10,
BCAP29, BCAR1, BCAR3, BCAS4, BCL2, BCL2A1, BCL2L1, BCL2L13, BCL2L2, BCL2L2-PABPN1, BCL9L, BDKRB1, BFSP2, BHLHE40, BICRA, BICRA-AS2, BKGD, BLMH, BLNK, BLOC1S1, BLTP3A, BMP7, BMPR1A, BMS1, BMS1P4,
BMS1P4-AGAP5, BNIP1, BNIP3, BNIP5, BOLA3, BOLA3-DT, BORCS7, BORCS8, BRD10, BRD7, BRD7P2, BRF2, BRMS1L, BROX, BRWD1, BSCL2, BSDC1, BSG, BTBD19, BTF3L4, BTG1, BTG3-AS1, BTLA, BTRC, BUB1,
BUB1B, BX284668.6, BYSL, BZW2, C10orf88, C11orf24, C11orf68, C12orf42, C12orf43, C12orf56, C12orf57, C12orf75-AS1, C12orf76, C17orf75, C19orf38, C19orf48P, C1D, C1orf159, C1RL, C1RL-AS1, C2CD5, C2orf42, C2orf92, C3orf86P, C4orf54,
C5orf15, C5orf22, C5orf34, C6orf141, C6orf89, C8G, C8orf33, C9, C9orf43, C9orf72, CA11, CA8, CAAP1, CAB39, CACNA1D, CACNB3, CACYBP, CALCOCO2, CALD1, CALHM5, CALM1, CALM3, CAMK2A, CAMK2D, CAMK4,
CAMLG, CAMTA1, CAND2, CAPN1, CAPN1-AS1, CAPN10, CAPRIN1, CAPS2, CARD8, CARD8-AS1, CARMIL2, CASC11, CASC8, CASP6, CASP8, CAST, CATSPERD, CAV1, CBX3, CBX5, CBY2, CCAR2, CCDC117, CCDC12, CCDC121,
CCDC13, CCDC136, CCDC141, CCDC142, CCDC15, CCDC150, CCDC157, CCDC28A, CCDC28A-AS1, CCDC57, CCDC59, CCDC6, CCDC69, CCDC7, CCDC71, CCDC80, CCDC86, CCDC88A, CCDC88B, CCL15, CCL17, CCL3, CCL3-AS1, CCL3L3, CCL4,
CCL5, CCM2, CCNB1IP1, CCNC, CCND3, CCNDBP1, CCNE2, CCNL1, CCNYL1, CCR1, CCR4, CCR5, CCR5AS, CCR7, CCRL2, CCSER2, CCT4, CCT6B, CCT8, CD101, CD164, CD22, CD226, CD24, CD27-AS1,
CD274, CD28, CD300LB, CD36, CD37, CD4, CD44, CD48, CD52, CD53, CD55, CD58, CD63, CD63-AS1, CD68, CD70, CD72, CD79A, CD83, CD86, CD99P1, CDADC1, CDC123, CDC14B, CDC25C,
CDC37, CDC42, CDC42SE2, CDC73, CDCA3, CDCA3P1, CDCA5, CDH17, CDH18, CDH3, CDIPT, CDIPTOSP, CDK11A, CDK12, CDK13, CDK14, CDK17, CDK4, CDK5RAP1, CDK5RAP2, CDK5RAP3, CDK9, CDKAL1, CDKN2AIP, CDKN2C,
CDV3, CEACAM19, CEACAM21, CEBPA, CEBPA-DT, CELF1, CENPC, CENPI, CENPM, CENPP, CENPQ, CENPS, CENPS-CORT, CENPU, CEP112, CEP128, CEP135, CEP44, CEP57, CEP63, CEP95, CERT1, CES2, CFAP20, CFAP418,
CFAP69P1, CFHR4, CFL1, CFL2, CFLAR, CFLAR-AS1, CHAF1A, CHAMP1, CHCHD2, CHCHD2P1, CHD1L, CHD2, CHD3, CHD8, CHD9, CHFR, CHIT1, CHML, CHMP4C, CHRAC1, CHRNA6, CHST11, CHSY1, CIAO1, CIAO2B,
CIAPIN1, CIB2, CIDECP1, CIITA, CILP, CIMIP5, CINP, CIPC, CIRBP, CISD3, CITED2, CIZ1, CKAP2, CKB, CKMT2-AS1, CKS1B, CLASP1, CLASRP, CLDN14-AS1, CLDN6, CLDND1, CLEC2B, CLEC2D, CLEC6A, CLEC7A,
CLIC1, CLIC5, CLK3, CLMB, CLN3, CLNK, CLOCK, CLPTM1L, CLPX, CLTB, CLTC, CLUH, CMAHP, CMC1, CMTR1, CNBD2, CNEP1R1, CNIH4, CNNM2, CNNM4, CNOT1, CNOT10, CNOT6, CNPY2, CNST,
CNTRL, COA1, COA5, COG3, COG4, COIL, COL19A1, COL1A1, COL4A2, COL9A2, COLEC10, COMMD1, COMMD10, COMMD2, COMMD3, COMMD3-BMI1, COMMD4, COMMD9, COMTD1, COPA, COPB1, COPS4, COPS5, COPS7B, COPS8,
COPS8-DT, COPS9, COQ4, COQ5, COQ9, CORO1A, CORO7, COX14, COX16, COX20, COX6CP5, COX7CP3, COXFA4, CPA4, CPAMD8, CPAP, CPB2-AS1, CPEB4, CPNE2, CPNE8, CPPED1, CPS1, CPSF1, CPSF3, CPSF4,
CPT1B, CR2, CRADD, CREB1, CREB3, CREB3L4, CREB5, CREBL2, CREM, CRK, CRKL, CRLF2, CRLF3, CRLS1, CRYZ, CSF2RB, CSK, CSNK1A1, CSNK2A2, CSPP1, CSRNP2, CSTF2, CSTF3, CSTF3-DT, CSTPP1,
CTBP1, CTBP1-DT, CTDSP1, CTNNA3, CTNNB1, CTNS, CTR9, CTSA, CTSC, CTSS, CTSZ, CTU1, CTU2, CUEDC2, CUL3, CUL4A, CUL9, CUX1, CWC27, CWF19L1, CXCL12, CXCR3, CXCR4, CXXC4, CXXC4-AS1,
CYB561A3, CYB561D1, CYB5R4, CYBA, CYP1B1-AS1, CYP20A1, CYP26A1, CYP4V2, CYREN, CYRIB, CYS1, CYSLTR1, CYTH1, DAAM1, DAB2, DACT3, DACT3-AS1, DAG1, DAGLB, DAP3, DAPK2, DAXX, DAZAP1, DAZL, DCAF1,
DCAF13, DCAF17, DCDC1, DCLRE1B, DCP1A, DCPH1, DCTN5, DCTN6, DCTN6-DT, DCUN1D2, DDAH1, DDN, DDR1, DDR2, DDX1, DDX18, DDX19A, DDX19A-DT, DDX3P2, DDX5, DDX51, DDX55, DDX59, DDX6, DEAF1,
DEF6, DEF8, DEGS1, DEK, DENND1B, DENND2B, DENND3, DENND3-AS1, DENND4A, DENND4B, DENND4C, DENR, DEPP1, DERL1, DESI1, DFFA, DGAT2L6, DGKA, DGKD, DGKH, DGKZ, DHPS, DHRS3, DHRS7B, DHX16,
DHX33, DHX8, DIAPH1, DIMT1P1, DIP2B, DIS3L2, DIXDC1, DKK2, DKK2-AS2, DLGAP1-AS6, DMAP1, DMPK, DMTF1-AS1, DMWD, DNAAF19, DNAAF2, DNAH17, DNAJA3, DNAJA4, DNAJB12, DNAJB13, DNAJB2, DNAJB4, DNAJC11, DNAJC2,
DNAJC21, DNAJC24, DNAJC27, DNAJC27-AS1, DNASE1L3, DNLZ, DNM1, DNMT3B, DNPH1, DOCK10, DOCK11, DOCK2, DOCK6, DOCK7, DOCK7-DT, DOK2, DOP1A, DOT1L, DPF3, DPH1, DPH5, DPH5-DT, DPH7, DPP9, DPY19L4,
DR1, DRAM2, DRAP1, DRG2, DROSHA, DST, DSTYK, DTNB, DTWD1, DTX1, DTX4, DUS1L, DUSP12, DUSP16, DUSP22, DUSP28, DUSP4, DUSP5, DUSP6, DUSP8, DXO, DYM, DYNC1LI2, DYNC1LI2-DT, DYNC2I2,
DYNLT2, DYRK1B, DZIP1L, E2F5, EARS2, EBI3, EBNA1BP2, ECHDC2, ECPAS, ECT2, EEA1, EEF1A1, EEF1A1P10, EEF1A1P23, EEF2K, EFCAB14, EFHD1, EFNA5, EFTUD2, EGLN2, EGR2, EHBP1L1, EHD1, EI24, EIF1,
EIF1AD, EIF1B, EIF2B1, EIF2B3, EIF2B4, EIF2B5, EIF2D, EIF2S3, EIF3E, EIF3F, EIF3H, EIF3L, EIF4E2, EIF4E3, EIF4ENIF1, EIF4G1, EIF4H, EIF5B, EIF6, ELAC1, ELAC2, ELAVL4, ELF1, ELF2, ELK4,
ELL3, ELMO1, ELMO2, ELMOD3, ELOVL6, EMC3, EMG1, EMG1-1, EML2, ENAH, ENAM, ENC1, ENDOG, ENDOU, ENO3, ENPP3, ENSG00000004866, ENSG00000064489, ENSG00000100101, ENSG00000103472, ENSG00000106540, ENSG00000111850, ENSG00000120709, ENSG00000122043, ENSG00000124224,
ENSG00000124593, ENSG00000137843, ENSG00000139323, ENSG00000142539, ENSG00000144455, ENSG00000144785, ENSG00000154874, ENSG00000158169, ENSG00000159216, ENSG00000159239, ENSG00000163156, ENSG00000167774, ENSG00000169093, ENSG00000170919, ENSG00000171570, ENSG00000175779, ENSG00000176882, ENSG00000179082, ENSG00000180385, ENSG00000181222, ENSG00000182109, ENSG00000184220, ENSG00000186369, ENSG00000188185, ENSG00000196295,
ENSG00000197182, ENSG00000197582, ENSG00000197943, ENSG00000202360, ENSG00000203441, ENSG00000203709, ENSG00000203804, ENSG00000205464, ENSG00000205622, ENSG00000212127, ENSG00000213016, ENSG00000213755, ENSG00000213888, ENSG00000214533, ENSG00000214772, ENSG00000214900, ENSG00000215154, ENSG00000215878, ENSG00000216621, ENSG00000217801, ENSG00000217825, ENSG00000219682, ENSG00000221879, ENSG00000223458, ENSG00000223503,
ENSG00000223605, ENSG00000223725, ENSG00000223745, ENSG00000224031, ENSG00000224093, ENSG00000224220, ENSG00000224235, ENSG00000224418, ENSG00000224467, ENSG00000224727, ENSG00000225513, ENSG00000225760, ENSG00000225806, ENSG00000225879, ENSG00000225885, ENSG00000226025, ENSG00000226233, ENSG00000226435, ENSG00000226441, ENSG00000226747, ENSG00000226822, ENSG00000226942, ENSG00000227036, ENSG00000227486, ENSG00000227508,
ENSG00000227543, ENSG00000227706, ENSG00000227710, ENSG00000227775, ENSG00000228175, ENSG00000228236, ENSG00000228242, ENSG00000228265, ENSG00000228274, ENSG00000228289, ENSG00000228590, ENSG00000228624, ENSG00000228639, ENSG00000229228, ENSG00000229291, ENSG00000229388, ENSG00000229666, ENSG00000229693, ENSG00000229862, ENSG00000229947, ENSG00000230284, ENSG00000230309, ENSG00000230312, ENSG00000230621, ENSG00000230641,
ENSG00000230731, ENSG00000230832, ENSG00000231369, ENSG00000231471, ENSG00000231544, ENSG00000231703, ENSG00000231802, ENSG00000232963, ENSG00000233117, ENSG00000233155, ENSG00000233275, ENSG00000233396, ENSG00000233484, ENSG00000233626, ENSG00000233825, ENSG00000233858, ENSG00000233937, ENSG00000233975, ENSG00000234036, ENSG00000234174, ENSG00000234261, ENSG00000234509, ENSG00000234663, ENSG00000235013, ENSG00000235035,
ENSG00000235088, ENSG00000235181, ENSG00000235214, ENSG00000235366, ENSG00000235665, ENSG00000235797, ENSG00000235861, ENSG00000236318, ENSG00000236352, ENSG00000236591, ENSG00000236751, ENSG00000236847, ENSG00000236930, ENSG00000237025, ENSG00000237298, ENSG00000237352, ENSG00000237423, ENSG00000237775, ENSG00000237797, ENSG00000237945, ENSG00000238018, ENSG00000238132, ENSG00000238290, ENSG00000238344, ENSG00000239332,
ENSG00000239873, ENSG00000239899, ENSG00000240180, ENSG00000240759, ENSG00000240875, ENSG00000241143, ENSG00000241228, ENSG00000241907, ENSG00000242337, ENSG00000242444, ENSG00000244513, ENSG00000244541, ENSG00000244627, ENSG00000245261, ENSG00000245904, ENSG00000245910, ENSG00000245958, ENSG00000246250, ENSG00000246560, ENSG00000247199, ENSG00000247324, ENSG00000248161, ENSG00000248340, ENSG00000248537, ENSG00000248538,
ENSG00000248587, ENSG00000248884, ENSG00000248925, ENSG00000248993, ENSG00000249085, ENSG00000249096, ENSG00000249249, ENSG00000249334, ENSG00000249372, ENSG00000249669, ENSG00000249741, ENSG00000249881, ENSG00000250222, ENSG00000250264, ENSG00000250299, ENSG00000250330, ENSG00000250362, ENSG00000250562, ENSG00000250651, ENSG00000250740, ENSG00000250762, ENSG00000250910, ENSG00000251003, ENSG00000251131, ENSG00000252284,
ENSG00000252719, ENSG00000253186, ENSG00000253330, ENSG00000253477, ENSG00000253535, ENSG00000253603, ENSG00000253669, ENSG00000253801, ENSG00000254450, ENSG00000254453, ENSG00000254552, ENSG00000254638, ENSG00000254680, ENSG00000254732, ENSG00000254842, ENSG00000254871, ENSG00000254929, ENSG00000255144, ENSG00000255198, ENSG00000255207, ENSG00000255299, ENSG00000255400, ENSG00000255443, ENSG00000255508, ENSG00000255513,
ENSG00000255568, ENSG00000255760, ENSG00000256004, ENSG00000256083, ENSG00000256164, ENSG00000256206, ENSG00000256385, ENSG00000256393, ENSG00000256594, ENSG00000256632, ENSG00000256725, ENSG00000256861, ENSG00000256966, ENSG00000257135, ENSG00000257221, ENSG00000257327, ENSG00000257497, ENSG00000257649, ENSG00000257800, ENSG00000257839, ENSG00000257953, ENSG00000258082, ENSG00000258256, ENSG00000258311, ENSG00000258325,
ENSG00000258427, ENSG00000258446, ENSG00000258704, ENSG00000258924, ENSG00000259003, ENSG00000259060, ENSG00000259164, ENSG00000259251, ENSG00000259347, ENSG00000259404, ENSG00000259513, ENSG00000259521, ENSG00000259641, ENSG00000259685, ENSG00000259747, ENSG00000259763, ENSG00000259826, ENSG00000259953, ENSG00000260031, ENSG00000260213, ENSG00000260352, ENSG00000260404, ENSG00000260479, ENSG00000260729, ENSG00000260828,
ENSG00000260927, ENSG00000261067, ENSG00000261220, ENSG00000261416, ENSG00000261471, ENSG00000261496, ENSG00000261886, ENSG00000262001, ENSG00000262097, ENSG00000262099, ENSG00000262633, ENSG00000262660, ENSG00000262810, ENSG00000263293, ENSG00000263682, ENSG00000263709, ENSG00000263917, ENSG00000263934, ENSG00000264538, ENSG00000264860, ENSG00000264920, ENSG00000265118, ENSG00000265257, ENSG00000265342, ENSG00000265469,
ENSG00000267001, ENSG00000267082, ENSG00000267360, ENSG00000267375, ENSG00000267477, ENSG00000267484, ENSG00000267519, ENSG00000267583, ENSG00000267699, ENSG00000267737, ENSG00000267858, ENSG00000268267, ENSG00000268742, ENSG00000268804, ENSG00000268858, ENSG00000268889, ENSG00000269307, ENSG00000269514, ENSG00000269588, ENSG00000269954, ENSG00000269961, ENSG00000270136, ENSG00000270269, ENSG00000270316, ENSG00000270604,
ENSG00000270673, ENSG00000270708, ENSG00000271040, ENSG00000271086, ENSG00000271538, ENSG00000271758, ENSG00000271855, ENSG00000272086, ENSG00000272145, ENSG00000272259, ENSG00000272273, ENSG00000272438, ENSG00000272446, ENSG00000272523, ENSG00000272645, ENSG00000272663, ENSG00000272721, ENSG00000272752, ENSG00000272888, ENSG00000272969, ENSG00000273154, ENSG00000273155, ENSG00000273860, ENSG00000274242, ENSG00000274322,
ENSG00000274430, ENSG00000274500, ENSG00000275198, ENSG00000276100, ENSG00000276116, ENSG00000276208, ENSG00000276784, ENSG00000276991, ENSG00000277188, ENSG00000277465, ENSG00000277602, ENSG00000277752, ENSG00000277828, ENSG00000278050, ENSG00000278144, ENSG00000278324, ENSG00000278861, ENSG00000278863, ENSG00000278866, ENSG00000278896, ENSG00000278922, ENSG00000278952, ENSG00000279074, ENSG00000279140, ENSG00000279142,
ENSG00000279164, ENSG00000279171, ENSG00000279176, ENSG00000279250, ENSG00000279356, ENSG00000279407, ENSG00000279587, ENSG00000279588, ENSG00000279591, ENSG00000279698, ENSG00000279748, ENSG00000279775, ENSG00000279799, ENSG00000279803, ENSG00000279901, ENSG00000280014, ENSG00000280154, ENSG00000280167, ENSG00000280194, ENSG00000280303, ENSG00000280320, ENSG00000280326, ENSG00000280331, ENSG00000280365, ENSG00000280426,
ENSG00000280649, ENSG00000280893, ENSG00000281760, ENSG00000282836, ENSG00000283352, ENSG00000283485, ENTPD1, ENTPD3-AS1, ENTPD4, ENTR1, ENTREP3, EOGT, EP400, EPAS1, EPB41L2, EPB41L4B, EPC1, EPC1-AS1, EPC2, EPDR1, EPHB6, EPM2A, EPN1, EPOR, EPRS1,
EPS15, EPS8, ERAL1, ERAP2, ERBIN, ERC1, ERCC1, ERCC5, ERCC6L2-AS1, ERLIN2, ERMARD, ERRFI1, ERVE-5, ERVK3-1, ESCO1, ESCO2, ESF1, ESYT1, ESYT2, ETFBKMT, ETFDH, EVI2A, EVI2B, EVL, EXD3,
EXOC2, EXOC3L4, EXOSC10, EXOSC3, EXOSC9, EXTL3, EZH2, FAAP20, FABP5P3, FAF1, FALEC, FAM110A, FAM111A, FAM117A, FAM133B, FAM135A, FAM167A, FAM174B, FAM187A, FAM21EP, FAM222A, FAM222B, FAM227B, FAM234A, FAM3C,
FAM50B, FAM76B, FAM81A, FAM86JP, FAM89B, FAM8A1, FAN1, FANCA, FANCD2, FAP, FAU, FBN1, FBRS, FBRSL1, FBXL19, FBXL22, FBXL4, FBXL5, FBXL7, FBXL9P, FBXO10, FBXO16, FBXO22, FBXO24, FBXO3,
FBXO31, FBXO34, FBXO34-AS1, FBXO38, FBXO4, FBXW11, FBXW2, FBXW5, FBXW7, FBXW9, FCER2, FCHO1, FCMR, FCRL2, FCRLA, FCSK, FDPSP9, FEM1A, FEZ2, FGD2, FGD6, FGF1, FGF14-AS2, FGF14-IT1, FGF5,
FGF9, FGFR1, FGR, FH, FHIP1A, FHIP2A, FHL1, FHOD3, FIGNL1, FILIP1, FIP1L1, FIRRE, FKBP1A, FKBP2, FLI1, FLJ33534, FLJ38576, FLNA, FLNC, FLOT1, FMN1, FMNL3, FMO4, FMO5, FNBP4,
FNDC11, FNDC3B, FNTA, FOCAD, FOSB, FOXD1, FOXK2, FOXN3, FOXP4-AS1, FPGT, FPGT-TNNI3K, FRG1, FRG1-DT, FRG1HP, FRMD3, FRMD4A, FRS3, FSAF1, FSCN1, FSD1L, FSD2, FSIP1, FSIP2, FTO, FTSJ1,
FUBP3, FUOM, FUS, FUT8, FXN, FXYD6, FYTTD1, G6PC3, G6PD, GAB2, GABARAP, GABARAPL1, GAD1, GALC, GALE, GALK2, GALNT10, GALNT5, GALNT7-DT, GANC, GARNL3, GARS1, GAS6-DT, GAS7, GATAD2A,
GATAD2B, GATC, GATM, GBA1, GBE1, GBP4, GBP6, GCLC, GCNT1, GCSAM, GDF15, GEM, GEMIN2, GEMIN6, GEMIN8, GET4, GFI1, GFI1B, GFM1, GFM2, GFY, GGACT, GGNBP2, GHDC, GIN1,
GINM1, GJA3, GLDC, GLIPR1, GLT8D1, GLUD1P3, GM2A, GMPPA, GNA12, GNA13, GNA15-DT, GNAI2, GNAS, GNB2, GNB5, GNE, GNG2, GNGT2, GNPAT, GNPTG, GOLGA3, GOLGA5, GOLGA8M, GOLPH3, GORAB,
GORAB-AS1, GORASP1, GORASP2, GOSR2, GOT2, GPATCH3, GPBP1, GPCPD1, GPD1L, GPHN, GPN1, GPN3, GPR107, GPR108, GPR132, GPR137, GPR141, GPR156, GPR160, GPR171, GPR18, GPR55, GPR82, GPR84, GPR89P,
GPX1, GPX4, GRAMD1A, GRAMD1C, GRAP2, GRB2, GREB1L, GRK4, GRK6, GRM8, GRPEL2, GSAP, GSDME, GSE1, GSN, GSPT1, GSTCD, GSTO1, GSTP1, GTF2B, GTF2H2C, GTF2H3, GTF2H4, GTF2IP12, GTF3C3,
GTF3C5, GTPBP2, GUSB, GUSBP5, GYS1, H1-1, H1-10, H1-5, H2AC17, H2AC8, H2BC11, H2BC17, H2BC5, H2BC8, H2BC9, H3C12, H4C1, H4C16, H4C3, H4C4, H4C5, H4C8, HARS1, HARS2, HAS2,
HASPIN, HAUS2, HAVCR2, HBD, HBS1L, HCG27, HDAC5, HDAC7, HDAC9, HDDC3, HDGF, HEATR5A, HEATR5A-DT, HEBP2, HECTD1, HECW2, HEG1, HELZ2, HEMGN, HEMK1, HERC1, HERC6, HERPUD1, HEXA, HEXA-AS1,
HEXB, HEXD, HEXIM1, HEY2, HIC1, HIF1AN, HIKESHI, HINT3, HIRA, HIST1H3C, HIVEP1, HJV, HLA-DMA, HLA-DMB, HLA-DQA1, HLA-DQB1, HMCN1, HMGA1, HMGCL, HMGN4, HMGXB3, HMGXB4, HNRNPA1P49, HNRNPA2B1, HNRNPAB
